Organism: Homo sapiens
Source: miEAA, NPInter mature

microRNAs (88):
hsa-miR-106a-3p, hsa-miR-106b-3p, hsa-miR-1207-3p, hsa-miR-1249-3p, hsa-miR-1270, hsa-miR-1295a, hsa-miR-1303, hsa-miR-132-3p, hsa-miR-1323, hsa-miR-138-2-3p, hsa-miR-144-3p, hsa-miR-146a-3p, hsa-miR-154-3p, hsa-miR-15b-3p, hsa-miR-17-3p, hsa-miR-186-3p, hsa-miR-190a-5p, hsa-miR-190b-5p, hsa-miR-19a-3p, hsa-miR-19b-1-5p, hsa-miR-203a-3p, hsa-miR-20a-3p, hsa-miR-20b-3p, hsa-miR-212-3p, hsa-miR-31-3p,
hsa-miR-3119, hsa-miR-3121-3p, hsa-miR-3130-3p, hsa-miR-3139, hsa-miR-3140-3p, hsa-miR-3142, hsa-miR-3163, hsa-miR-32-3p, hsa-miR-33a-3p, hsa-miR-33b-3p, hsa-miR-373-3p, hsa-miR-377-3p, hsa-miR-378a-3p, hsa-miR-378b, hsa-miR-378c, hsa-miR-378d, hsa-miR-378e, hsa-miR-378f, hsa-miR-378h, hsa-miR-378i, hsa-miR-422a, hsa-miR-424-3p, hsa-miR-4264, hsa-miR-4282, hsa-miR-4287,
hsa-miR-4318, hsa-miR-433-3p, hsa-miR-4458, hsa-miR-4500, hsa-miR-450b-3p, hsa-miR-487a-3p, hsa-miR-491-3p, hsa-miR-492, hsa-miR-513a-3p, hsa-miR-515-3p, hsa-miR-518a-3p, hsa-miR-519d-3p, hsa-miR-519e-3p, hsa-miR-526b-3p, hsa-miR-527, hsa-miR-545-3p, hsa-miR-548a-3p, hsa-miR-548c-3p, hsa-miR-548e-3p, hsa-miR-548f-3p, hsa-miR-548g-3p, hsa-miR-548o-3p, hsa-miR-548p, hsa-miR-570-3p, hsa-miR-579-3p,
hsa-miR-586, hsa-miR-590-3p, hsa-miR-616-3p, hsa-miR-622, hsa-miR-631, hsa-miR-657, hsa-miR-708-3p, hsa-miR-891b, hsa-miR-892a, hsa-miR-920, hsa-miR-93-3p, hsa-miR-938, hsa-miR-98-5p

microRNA set: CSRNP3
